Organism: Nakaseomyces glabratus CBS 138
Source: Gene Ontology annotations
Aspect: biological process
Evidence codes: IEA electronic annotation

Genes annotated directly (1):
- CAGL0E04070g: acts upstream of or within, IEA

GO term: peptidyl-lysine dimethylation
The methylation of peptidyl-lysine to form peptidyl-N6,N6-dimethyl-L-lysine.
Identifier: GO:0018027
Parent terms: is a peptidyl-lysine methylation
